Organism: Homo sapiens
Source: Harmonizome dataset ChEA Transcription Factor Binding Site Profiles
Set type: transcription factor binding site profile
Association: gene-transcription factor binding site profile associations from low-throughput or high-throughput transcription factor functional studies
Measurement: association by data aggregation

Genes (1017):
AAK1 AARD ABCA9 ABCB5 ABHD1 ABHD14B ABI3 ABT1 ACP7 ACTA1 ACVR2B ADAM21 ADAMTS12 ADORA2A ADPGK ADRB1 ADRB3 ADRM1 AGBL3 AGO2 AGPAT3 AIDA AKR7A2 ALKBH7 ALLC
AMZ2P1 ANAPC2 ANGPT1 ANKRD1 ANKRD13B ANKRD13C-DT ANKRD26 ANKRD33 ANKRD40 ANKRD9 ANO6 ANTXR1 ANXA9 AP1G1 APC2 APCDD1 APCDD1L APMAP APOBEC2 APOBEC3D APOBEC3H AQP5 AQP8 ARFRP1 ARHGAP18
ARHGAP27 ARHGAP5-AS1 ARID3C ARID5B ARL5B ARMC6 ARSG ASAP1 ASIC2 ASPH ATAD2 ATG14 ATG16L2 ATG2B ATIC ATP6V1B2 AURKAP1 AUTS2 B3GALT2 B4GALNT2 BAALC BAG4 BARX1 BCL6 BEND7
BET1L BID BIN1 BMP10 BMP2 BMS1P4 BOD1 BOLA3 BPIFB6 BPTF BRD4 BRMS1L BTN2A3P BUB3 C10orf120 C10orf95 C12orf56 C15orf62 C18ORF21 C1orf115 C1orf220 C4orf36 C6orf163 C8orf34 C8orf58
CA12 CA14 CA8 CAB39L CACNA2D1 CAMK1 CAMK1G CAMP CAMSAP3 CAPN2 CAPN8 CAPNS1 CARMIL1 CASC2 CASP3 CASQ1 CBARP CBX4 CBX5 CBY2 CC2D2A CCDC117 CCDC124 CCDC146 CCDC15
CCDC197 CCDC30 CCDC33 CCDC85C CCDC90B CCL18 CCL28 CCNE2 CCPG1 CCR3 CCT3 CCZ1B CD300LD CD72 CD84 CDC45 CDH17 CDHR2 CDK13 CDK20 CDRT4 CECR2 CELF3 CENPA CEP15
CEP170 CEP57L1 CERK CFC1B CGGBP1 CHCHD3 CHD7 CHIT1 CHL1 CHRAC1 CHRM3 CHRNA10 CIART CIBAR2 CKM CLASP2 CLDN4 CLINT1 CLPX CNBD1 CNBD2 CNIH3 CNIH4 CNNM2 CNOT2
CNTLN CNTN1 COA6 COBLL1 COG2 COL22A1 COL27A1 COMP COPS3 COX6C CPQ CPXM1 CRB1 CRBN CRHR2 CRIP2 CRIPTO CSH2 CSTF1 CTSL3P CXCR4 CYLD CYP27C1 CYP4F12 CYP7A1
CYP7B1 DANCR DBNDD2 DCAF13 DCBLD2 DCLRE1B DCTD DDX1 DDX5 DDX60L DEFB134 DENND4C DEPTOR DHRS7C DIO1 DISP1 DLG1 DLGAP5 DNAAF11 DNAH7 DNAJA2 DNAJC5B DNASE1L1 DNASE1L2 DOLPP1
DPF2 DPP8 DPY19L2P4 DRAM1 DSC2 DTWD1 DUS4L DUSP10 DUSP22 DUSP5 DUX4 ECD EEF2K EFCAB10 EFHD2 EGLN1 EGOT EIF3L ELMO1 ELOC ELP3 ELP6 ENAM ENO2 ENPP3
ENY2 EPC1 EPHA10 EPPK1 EPX ERF ERG28 ERLIN2 ESCO1 ESM1 ESRRG ETS1 EVI2A EVI5 EXOSC2 EXOSC4 EXTL2 F2R FABP12 FABP4 FABP5 FABP9 FAM110B FAM149A FAM171A1
FAM171A2 FAM91A1 FAM9C FANK1 FBXL15 FBXL18 FBXO15 FBXO22 FBXO27 FBXW4P1 FCHSD2 FCSK FDXACB1 FER FER1L6 FETUB FFAR3 FGF5 FHIT FIBIN FICD FKBP1A FLI1 FOXP1 FPR1
FREM3 FRG1 FRY FSHR FSIP1 FXR1 FXYD1 FZD6 GABRG3 GABRR2 GART GATAD2A GBX2 GCM1 GEM GINS2 GINS4 GJA3 GKN2 GLI1 GLI3 GLI4 GLO1 GLS GLUD1
GMFB GMPR GNAI2 GNGT2 GNL3L GOLGA6A GOLGA6D GOLGA6L1 GOLGA6L10 GP1BA GP6 GPAA1 GPC6 GPR148 GPR183 GPR25 GPR3 GREM2 GRIA4 GRIN3B GSDMC GSTA2 GSTM1 GSTM5 GSTO1
GSX2 GUCY1A1 GYG2 H2BC3 H2BC9 H2BW1 H4C7 HAND1 HAUS4 HAVCR2 HBEGF HEATR1 HEATR6 HELB HEXIM1 HIF1AN HLX HNF4G HNRNPL HOOK3 HOXA3 HOXA6 HOXB8 HOXC6 HOXD8
HPS4 HPX HRH2 HSP90B1 HSPA12A HTR2A HTR5A HYAL2 ICE2 ID2B IFIT3 IFNW1 IFT20 IFT25 IGF2BP2 IGF2BP3 IGFLR1 IKZF5 IL17A IL17RE IL33 IL33R IL6R IMPACT INA
INAVA ING3 INPP5J INSYN1 INTS14 IPO5 IQGAP2 ISCU ITGA4 ITGB3 ITPR1 ITPRIPL1 IVNS1ABP JAZF1 JCHAIN JPH1 KATNBL1 KCNH5 KCNH7 KCNK9 KCNV1 KCNV2 KDM4A KIF15 KIF21B
KIF2B KIR2DL3 KIRREL3 KLF10 KLF5 KLF7 KLHL13 KLK14 KLRB1 KNSTRN KRT19 KRT27 KRT40 KRT5 KRT78 KRT8 KRT81 KRT86 KRTAP5-2 KTI12 KYAT1 LAMB3 LAMC1 LAMP2 LCE3B
LCOR LENEP LGALS1 LGR6 LHX5 LILRB5 LIN54 LINC00207 LINC00324 LINGO1 LIPK LIPM LMBRD2 LOC100132831 LOC100240734 LOC148696 LOC283731 LOC284578 LOC285768 LOC401052 LOC653653 LORICRIN LOXL2 LRIG2 LRP12
LRRC14 LRRC17 LRRC28 LRRC37A3 LRRC37A4P LRRC43 LRRC49 LSMEM2 LTBP2 LTBR LYPLAL1 LYVE1 LZTS1 MAB21L3 MAFA MAFF MAGOH MAL2 MAML2 MANSC1 MAPT MARK1 MAT2B MAX MBD2
MBD3L3 MCUR1 MDFI METAP1 METTL23 MFAP3 MFSD8 MGC12916 MGC45800 MILR1 MINDY3 MIR1203 MIR1204 MIR1207 MIR1208 MIR1226 MIR1234 MIR124-2 MIR128-2 MIR1284 MIR1293 MIR1301 MIR133B MIR140 MIR1538
MIR181A2 MIR181B2 MIR1910 MIR1913 MIR196A1 MIR206 MIR2117 MIR346 MIR504 MIR512-2 MIR583 MIR628 MIR636 MIR663B MIR670 MLF1 MLH3 MMP26 MOGAT3 MORF4L1 MPST MRGBP MRPL35 MRPS24 MSRB2
MSX2 MTFR1 MTFR2 MTNR1A MTOR MTSS1 MTUS2 MYBL1 MYCN MYEF2 MYL10 MYL6B N4BP2L2-IT2 NAPRT NAPSB NAV1 NCBP3 NCKAP5 NCR3LG1 NDST1 NDUFB9 NDUFS1 NDUFS2 NEDD4 NEFL
NEMP2 NEU3 NFYB NHEJ1 NHSL2 NKD1 NKPD1 NLRP11 NLRX1 NOCT NOP16 NPHS1 NPVF NRK NSL1 NSMAF NSMCE4A NT5C2 NTAQ1 NXPE2 NXPH1 OBSCN OC90 ODF1 OLIG1
ONECUT2 OR51T1 OR5H1 OR8G1 OS9 OSBPL3 OSBPL7 OSGIN2 OTOP2 OTOP3 OXTR P4HA3 PABIR1 PABPC1 PABPC4L PAG1 PALS1 PAQR8 PARD3B PARP1 PAX1 PCDH1 PCGF1 PCID2 PCMTD1
PCSK2 PDCD2L PDE1C PDK1 PDP1 PDS5A PDX1 PEA15 PES1 PEX11A PEX2 PEX26 PGBDF PGPEP1 PHACTR2 PHF7 PHGDH PHTF1 PI15 PI4KAP1 PIANP PIK3R5 PILRA PIP4P2 PIWIL3
PKD1L3 PKHD1L1 PLA2G5 PLAG1 PLD1 PLEC PLEK2 PLEKHA1 PLPBP PMCH PMFBP1 PNOC POLA2 POLDIP2 POLL POU2AF1 PPARD PPDPFL PPIL1 PPME1 PPP1CB PPP1R17 PPP1R9B PPP2R3C PRB2
PRDM2 PRELID3B PRELP PRG4 PRKCB PRKDC PRMT6 PRODH2 PRORP PROSER3 PRR14 PRR15L PRSS45P PRUNE1 PSMA4 PSMD12 PTBP2 PTDSS1 PTF1A PTGER1 PTK2 PTN PTPRN PTRH2 PYCR2
PYDC2 PYROXD2 QRFP QRICH2 QTMAN RABIF RAD51C RAD52 RAD54B RAI14 RALA RANBP10 RAPGEF5 RASGRP2 RBM12B-AS1 RBM34 RBM42 RDH13 RFPL2 RGS11 RGS12 RGS20 RGS22 RIBC2 RIDA
RILPL2 RIMBP3 RIMS2 RIMS4 RMND1 RNASE9 RNASEH2C RNF122 RNF139 RNF141 RNF170 RNF182 RNF185 RNF2 RNF220 RNF7 RO60 RPL15 RPL26 RPL38 RPL3L RPL7 RPP40 RPRML RPS19BP1
RPS20 RPS27L RPS6KC1 RPUSD2 RRAGD RRBP1 RRM2 RRP12 RSPO2 RTL4 S1PR4 SAA4 SACK1A SART3 SAXO1 SBF1P1 SCARA3 SCARNA3 SCGB1D4 SCN10A SCX SDC2 SDHC SDR16C5 SDR16C6P
SDR42E1 SEC24B SELENOI SEMA4A SEMA6A SEMG2 SEPTIN4 SERHL SERPINA12 SF3A3 SGPP1 SHISA4 SHLD1 SHROOM3 SIGLEC16 SIRPA SIRT5 SLC10A5 SLC12A5 SLC16A14 SLC16A7 SLC17A4 SLC20A1 SLC22A9 SLC25A17
SLC25A32 SLC25A36 SLC26A4 SLC29A3 SLC2A13 SLC30A1 SLC30A4 SLC30A7 SLC30A8 SLC35C1 SLC39A8 SLC44A3 SLC48A1 SLC4A7 SLC66A1 SLC6A2 SLC6A9 SLC71A1 SLC9A9 SLTM SMARCAL1 SMC6 SMYD4 SNAR-A8 SNAR-E
SNHG6 SNORA59A SNORD115-2 SNORD116-1 SNORD116-18 SNORD116-6 SNORD126 SNORD1B SNORD90 SNORD97 SNTB1 SNX15 SNX31 SOX11 SPA17 SPATA17 SPATA31C1 SPC24 SPEM2 SPG21 SPPL3 SPR SPRR2E SPSB4 SPTLC2
SQLE SRRM1 SRSF10 SSBP4 SSTR2 SSX2IP ST7-AS2 STAT4 STAU2 STH STK40 STON1-GTF2A1L STX16 STXBP4 SULT1B1 SUN1 SUPT4H1 SUSD4 SYT12 SYVN1 SZT2 TACC2 TAF2 TAF5L TAS2R4
TBK1 TBPL2 TBX19 TCEA1 TCEAL4 TCF15 TCF7 TCF7L2 TCTN1 TFRC TGDS TGFBI TGS1 THEM6 THUMPD3 TIMM10B TIMM9 TK2 TM2D2 TMC5 TMC8 TMCC1 TMEM108 TMEM135 TMEM141
TMEM143 TMEM150C TMEM190 TMEM273 TMEM47 TMEM63C TMEM67 TMEM71 TMEM74 TMEM87B TMIGD1 TMIGD2 TMPRSS3 TNFAIP8 TNFSF8 TNFSF9 TNN TNNI1 TNRC6A TOMM20L TOP1MT TPCN2 TRAPPC8 TRAPPC9 TRIM50
TRIM55 TRIM65 TRIP4 TRIQK TRPC4 TRPM6 TRRAP TTBK2 TTC21B TTC7B TTI2 TTPA TTYH2 TUBG1 TUBGCP4 TXLNA UACA UBAC2 UBE3A UBXN11 UBXN2B UCK2 UGT1A4 ULBP1 ULBP2
UNC45A UNC5D UNK UPF3B UQCRB URAD USP15 USP2 USP47 UTP14A UTP23 UXS1 VAMP1 VAMP5 VASH2 VAV3 VCPKMT VEPH1 VIPR1 VLDLR VPS13B VPS13D VSTM2L VTI1A WASH2P
WDR5B WFDC13 WFDC6 WNT10A WWTR1 XRRA1 XTBD1 XXYLT1 YBX1 ZBTB40 ZBTB6 ZC3H10 ZC3H3 ZDBF2 ZDHHC18 ZFAT-AS1 ZFP64 ZFP69B ZFX ZFYVE26 ZIC2 ZNF18 ZNF223 ZNF225 ZNF318
ZNF347 ZNF394 ZNF414 ZNF428 ZNF503-AS2 ZNF516 ZNF578 ZNF595 ZNF606 ZNF623 ZNF648 ZNF7 ZNF718 ZNF784 ZSCAN21 ZSCAN26 ZSCAN5A

Gene list: EWS-ERG-20517297-CADO-ES1-HUMAN
Study: PMID:20517297
